GO term: alkenylglycerophosphocholine hydrolase activity
Species: Canis lupus familiaris
Database: Gene Ontology annotations
Description: Catalysis of the reaction: H2O + 1-(1-alkenyl)-sn-glycero-3-phosphocholine = L-1-glycero-3-phosphocholine + an aldehyde.
Identifier: GO:0047408
Parent terms: is a ether hydrolase activity
Aspect: molecular function
Evidence codes: IBA biological aspect of ancestor; IEA electronic annotation

Genes annotated directly (2):
- TMEM86B (transmembrane protein 86B): enables, IEA; IBA
- TMEM86A (transmembrane protein 86A): enables, IEA
